Organism: Bos taurus
Source: Gene Ontology annotations
Aspect: cellular component
Evidence codes: IBA biological aspect of ancestor; IDA direct assay; IEA electronic annotation; IMP mutant phenotype; ISS sequence or structural similarity

Genes annotated directly (18):
- ANP32A (acidic nuclear phosphoprotein 32 family member A): is active in, IBA | located in, ISS
- ARMH3 (armadillo like helical domain containing 3): is active in, IEA
- CAV2 (caveolin 2): is active in, IBA | located in, IEA; ISS PMID:18081315
- CLINT1 (clathrin interactor 1): located in, IDA PMID:12429846; IEA
- DPH1 (diphthamide biosynthesis 1): is active in, IEA
- DPH2 (diphthamide biosynthesis 2): is active in, IEA
- EHD1 (EH domain containing 1): located in, IEA | is active in, IBA
- HSP90B1 (heat shock protein 90 beta family member 1): is active in, IBA | located in, ISS; IEA
- NLRP5 (NLR family pyrin domain containing 5): located in, IDA (part of early embryo) PMID:16753072
- PDE2A (phosphodiesterase 2A): is active in, IBA | located in, ISS
- PIK3CA (phosphatidylinositol-4,5-bisphosphate 3-kinase catalytic subunit alpha): located in, IMP PMID:11038173
- PPP1R16B (protein phosphatase 1 regulatory subunit 16B): located in, IEA; ISS PMID:12055102
- SLC1A3 (solute carrier family 1 member 3): located in, IDA (part of capillary endothelial cell; part of vasculature of brain) PMID:22392649
- SLC2A4 (solute carrier family 2 member 4): is active in, IBA | located in, ISS; IEA
- SPMIP6 (sperm microtubule inner protein 6): is active in, IBA | located in, ISS
- SYNJ1 (synaptojanin 1): is active in, IBA | located in, IDA PMID:9199318; IEA
- TFRC (transferrin receptor): located in, IEA | part of, IEA
- TMEM184A (transmembrane protein 184A): located in, IDA PMID:26769966; IEA

Genes annotated directly: located in, IEA (322):
ANKRD13D, PDCL3, MAPK8IP3, SRC, PRR7, PRKRA, SLC17A3, TRAPPC2L, SHTN1, APBA3, FMR1, SCN5A, AKAP4, RASGRP3, CCNF, USP2, OSBP, FBXW8, PSMF1, GOLGA2, ZDHHC20, OPTN, MTMR2, CTLA4, SLC2A12,
CCNT2, P2RX4, FLRT1, FER1L6, SEZ6, AGGF1, EIF3G, HECTD3, ERBB2, TRAPPC2, PPIB, SCEL, MAP1S, MYRIP, SET, PTOV1, VPS4A, TMEM134, CALN1, HHATL, CNTRL, ATP6V0A1, SLC39A13, EXOC8, HDAC6,
EMP2, TPD52L1, ZNF35, KIRREL1, SEPTIN9, NANOS1, MAPKAP1, SRCAP, CD34, NDRG2, TRIM37, RD3, TSC2, LMTK2, CYLD, ANKRD13A, S100B, MSN, WWC1, RAB34, HIF1AN, ATP9B, MRFAP1, PUM2, MTPN,
FZD5, AMFR, STBD1, MTDH, STK33, LYN, FIGNL1, ACHE, FZD9, FAT1, SNAP25, SLC5A1, MVP, OBSL1, NCS1, SLC8A3, CHI3L2, HMOX1, LAPTM5, NELL1, ARFGEF2, RAD51C, STX10, PLCZ1, CEP43,
PATJ, A0A3Q1LUN8, GOLGA1, SNAP47, PRKCE, SIPA1, NLRC3, NHLRC1, ACSL3, AVPR2, TAMALIN, CABP2, TMEM100, AP1G1, SYNJ2BP, GDPD3, SLC2A10, HIP1R, PKN3, ITPR1, TWF2, CHGA, TNKS2, BUB1B, AZIN2,
VPS53, ARHGAP10, BICD1, TYR, DGKI, SH3RF1, USP33, FAF1, COPS8, DNAJA1, CLIC4, SEC16A, HCN4, PLD1, CIB3, LPXN, ABCA1, SNF8, APLP1, CYB5R4, RSBN1, CRIPTO, STC2, CDKN3, NPC1,
TRAF4, OLFM4, SYP, STK26, NOX4, UBQLN4, GALNT3, ROS1, VCP, RAB40B, UNC45B, STX7, VTI1B, DDX4, MYO9B, GPER1, RNF128, ADCY10, ABL1, GSK3B, KLHL20, CAPN6, MTMR14, IRAG1, CABP1,
CDH1, EPG5, A0AAA9TJX2, APC2, SELE, MALT1, BAG5, GTPBP4, EGFR, PTGDS, SNAPIN, AXIN1, PRKCD, MX1, ZFTRAF1, BCL3, CYFIP2, UPF2, MYO6, ATP7A, PAFAH1B1, ALOX5, VPS52, RBM4, MCM3,
VPS33A, IGF2BP1, MLC1, CMYA5, ZPR1, NRBP1, TRAF6, A0ABI0P0L7, RAB24, ASPSCR1, RAB1B, THBS3, NDOR1, UNC45A, VPS54, DNM1L, CIB2, EXOC3, GALNT1, CLDN19, PTCH1, DEPDC5, LRPPRC, BRI3, RAB4B,
CTIF, PARK7, BANK1, TSNAX, NOCT, SPINK5, RAB11FIP4, ARF3, TSPAN1, CALCOCO2, ATP9A, USP20, HTT, AQP2, EXOC1, ADGRB1, SIRT2, M6PR, NDRG1, PDLIM4, CERKL, KCNH2, PTK2B, CASC3, DCPS,
REP15, LRAT, HMGCLL1, PTGES, RANGRF, SNCA, MMD2, CDK5R1, ARFGEF1, SPAG9, YTHDC2, AKAP6, VAMP8, MAP6, RASIP1, SRFBP1, MEX3D, TARBP2, RELT, INPP5K, COPS3, ANKRD13B, RTRAF, WDR44, MTMR9,
STX16, RHPN2, MAP3K4, MLPH, KCNS1, DCTN3, RHBDD2, DNAJB6, LAMP1, SLC39A9, GAK, CABP7, MOSPD1, NTRK2, NHERF1, SEC23A, NEDD4, VCL, PLCG2, PSTPIP1, TAOK1, INHBA, EIF4H, CSNK1D, EIF2AK2,
CHI3L1, PHEX, FAM168B, GALNT2, KIF20B, AIFM1, PKHD1, SNCG, NMRAL1, CUL7, INF2, FXR1, LGMN, PRDX5, NF2, SPAST, CORO1B, PICK1, KCNS2, NEURL1, SYAP1, UBQLN1

Genes annotated directly: located in, IEA; ISS (12):
APEX1, ATXN10, CYFIP1, FBXL5, INHBB, PCLAF, PKP1, PRKCG, STING1, TH, TRMT112, YWHAB

Genes annotated directly: is active in, IBA | located in, IEA (11):
- S100A13 (S100 calcium binding protein A13)
- NDFIP2 (Nedd4 family interacting protein 2)
- ALOX12B (arachidonate 12-lipoxygenase, 12R type)
- RASEF (RAS and EF-hand domain containing)
- HCRT (hypocretin neuropeptide precursor)
- S100A14 (S100 calcium binding protein A14)
- RANGAP1 (Ran GTPase activating protein 1)
- EHD4 (EH domain containing 4)
- COBL (cordon-bleu WH2 repeat protein)
- NANOS3 (nanos C2HC-type zinc finger 3)
- NANOS2 (nanos C2HC-type zinc finger 2)

Genes annotated directly: is active in, IBA (9):
CAV1, DAZAP1, G3N2V5, HSP90AA1, HSP90AB1, RNF207, S100A16, S100A4, SYNJ2

Genes annotated directly: colocalizes with, IEA (4):
- ATP7B (ATPase copper transporting beta)
- CERT1 (ceramide transporter 1)
- TP53BP2 (tumor protein p53 binding protein 2)
- TPPP3 (tubulin polymerization promoting protein family member 3)

Genes annotated directly: located in, ISS; IEA (30):
STX4, XRCC3, CIB1, RAPGEF2, RAP1A, CLN5, MT3, PTPRM, DGAT2, OPN1SW, SEPTIN12, GNB2, ACTN4, PRKACA, CCDC42, SEPTIN14, HSF1, DMTN, ANGEL1, RAD51, DCUN1D3, BUD23, EIF4A1, RACK1, GGPS1,
HMGB2, PKP4, CLU, OAS2, NICOL1

Genes annotated directly: located in, ISS (16):
ADIPOQ, ANP32B, ANXA6, APOD, BDNF, CTNNB1, DICER1, EIF4E, HYAL2, ITGB1BP1, NXT2, PRKCA, RPS6, TPPP, USO1, VPS33B

Further genes annotated to more specific terms (19):
ACTL7A ACTL9 ACTRT2 ACTRT3 ADAM10 CAPZB CCIN CYLC1 CYLC2 FABP9 FNDC8 GSTO2 LOC618076 OSBPL2 OSBPL3 OSBPL6 OSBPL7 SUBH2BV WBP2NL

GO term: perinuclear region of cytoplasm
Cytoplasm situated near, or occurring around, the nucleus.
Identifier: GO:0048471
Parent terms: is a cellular anatomical structure; part of cytoplasm
Child terms with annotated genes: perinuclear theca (13); perinuclear endoplasmic reticulum (9)
